Gene list: EHMT2
Species: Homo sapiens
Database: Harmonizome dataset Pathway Commons Protein-Protein Interactions
Description: euchromatic histone-lysine N-methyltransferase 2. This gene is located in a gene cluster within the human major histocompatibility complex class III region on chromosome 6. This gene was thought to be two different genes, NG36 and G9a, adjacent to each other but recent publications show that there is only a single gene at this locus. The encoded protein is a histone methyltransferase, which may be involved in repression of transcription. Alternative splicing results in multiple transcript variants. [provided by RefSeq, Jan 2014] (NCBI Entrez Gene Database, 10919)
Link: http://www.ncbi.nlm.nih.gov/gene/10919
Set type: interacting protein
Association: protein-protein associations from low-throughput or high-throughput protein-protein interaction data
Measurement: association by data aggregation

Genes (368):
EHMT1, AHDC1, GRB2, VBP1, BBX, E4F1, DNMT1, SMARCAD1, SGO1, CDCA8, UBP1, SMARCC2, TAF1B, ARID5B, CBX3, ZNF274, UHRF1, ANKRD28, LRIF1, NR2F1, CDK8, NR2F2, NFATC2, WDR5, H3C15,
ZNF609, BANF1, DSN1, NSL1, CHAMP1, H2BC15, GSE1, SHLD2, ZNF324B, CLOCK, BRMS1, ACADM, CHD4, TERF2, IKZF1, ING2, KAT2B, ZNF45, TBP, CTCF, TIA1, PRDM16, ALDH3A2, HGS, DNMT3B,
ZNF827, RB1, ESD, ZNF227, ZZZ3, KDM5C, CTBP1, MAP7D3, ZFP1, SETDB1, ZNF264, SENP7, PCNA, UBC, NUCLEOLIN, HDIP1, POLE2, H1-4, ABHD17A, H2BC9, GATAD1, SMARCA4, ACTL6A, GFI1, MDC1,
ARID1A, ZBTB7B, SAP30L, ESCO1, MIS12, CSNK2B, ZNF764, ZNF649, MBD2, TNRC18, H2BC1, NR0B2, ZNF829, TAF1A, PHF21A, CHD3, HMGB2, PWWP2A, H2AC19, NAV3, HMG20A, DNMT3A, USF2, S100A8, CSNK2A1,
CBX5, MTOR, ING1, MIER2, MECOM, IDH2, RCN2, MTA2, BTAF1, ESCO2, PKNOX1, H3-3A, ADH5, PHF12, KLF6, ZNF687, NAA10, GFI1B, ENKD1, RING1, PFDN2, H2AX, SMARCE1, HPF1, ZNF585A,
SINHCAF, TFCP2, ZNF773, ARID4B, ZNF217, RPL13, H2BC14, MAD2L2, EED, PRDM5, H2BC26, TP53, MDM2, BRMS1L, NR2F6, TRIM28, ZNF592, ZBTB7A, RAN, BCL7A, RCOR2, H1-1, GATAD2A, ZNF280D, CDYL,
PPP2CB, SIN3A, ZNF335, TTF2, CKAP5, RPL26L1, PPP6R3, LMO2, HDAC1, RCN1, H2AC20, LNX1, PGAM5, PPP2R5E, TRMT61A, ZNF462, H1-5, ZNF518A, E2F6, H3C2, NIPBL, MED30, SMARCA2, H2AZ1, KPNA2,
CCDC33, KDM1B, TUBA1A, ZHX3, GATAD2B, DHRS7, ZNF516, SMARCB1, DHX36, ZBTB2, PML, SHLD1, TOPBP1, NCOR1, CDK2AP2, PFDN6, MTCL3, RPS9, RPL5, KPNA3, GTF2I, RELB, ZMYND8, ZNF644, ZNF8,
H2BC12, LIMS1, ZNF625, TFCP2L1, RPS18, ADNP, NGEF, PMF1, CUX1, ZMYM4, CLTC, PARP2, SUV39H2, RPL26, TUBB, RCOR3, H4C6, SCAI, KLF12, UBTF, AURKB, MTA1, PPP2CA, IKZF2, RUVBL2,
CABIN1, KDM1A, ZNF324, H2AC7, CDK2AP1, RBBP7, SP1, MED6, CHAF1B, TAF1D, H2BC7, INCENP, TFAP4, REST, APEX1, TBL1XR1, SAP30, IPO8, ZNF566, ZNF483, TAF1C, SMC1A, TRERF1, H2BC13, BRCA1,
ARID4A, KRT10, WIZ, ZNF552, ZMYM3, TIMM50, TFDP1, ZNF569, ZNF689, H2AB1, H2BC21, MAU2, MIER1, CAD, MAX, RNF2, SUZ12, CALU, VRK1, ZNF521, MIER3, KPNA4, H2AC6, MIDEAS, JARID2,
SAP130, SOX2, MBD3, H2BC11, PRR14, DDX39B, ZNF24, ZNF585B, H2BC17, ESR1, CTNNA3, HMGB3, LCOR, TERF2IP, H3-4, CHAF1A, NCK1, MAPKAP1, FLNA, NFIC, MED12, MLST8, RERE, CTBP2, HMGB1,
RPS3A, DDB1, RLF, SUV39H1, PPP2R5A, DNTTIP1, ZMYM2, HNRNPUL1, ZFP82, ZNF688, MED23, RCOR1, UHRF2, ZNF302, SP3, RAD50, ACSM3, KPNA1, INO80E, L3MBTL1, PLOD3, KPNA6, YEATS2, ZNF724, H2BC3,
THAP7, PRRC2B, GRIP1, EMSY, POGZ, BEND3, THYN1, HDAC2, BCL11B, H2AC14, HMG20B, H2BC12L, RBBP4, CEBPB, ZNF195, BCL11A, ESRRA, ZNF747, SUDS3, NARF, CACNA1A, ZNF620, HSPA1B, PRR5, MTA3,
CHRAC1, ZNF460, H2BC5, ZNF568, PRDM1, CBX1, KDM5A, BRD7, POU5F1, NFIA, PFDN5, ZNF512B, SIN3B, RICTOR, RREB1, ARID2, H2AC4, MGA
